Organism: Gallus gallus
Source: Gene Ontology annotations
Aspect: molecular function
Evidence codes: IEA electronic annotation; ISS sequence or structural similarity

Genes annotated directly (2):
- BCDIN3D (BCDIN3 domain containing RNA methyltransferase): enables, IEA
- HENMT1 (HEN methyltransferase 1): enables, IEA; ISS

GO term: small RNA 2'-O-ribose methyltransferase activity
Catalysis of the transfer of a methyl group from S-adenosyl-L-methionine to the oxygen atom of a nucleoside residue in a small RNA molecule. Reaction: S-adenosyl-L-methionine + small RNA = S-adenosyl-L-homocysteine + small RNA containing a 3'-terminal 2'-O-methylnucleotide.
Identifier: GO:0090486
Synonyms: small RNA 2'-O-methyltransferase; small RNA 2'-O-methyltransferase activity
Parent terms: is a RNA 2'-O-methyltransferase activity
